Organism: Drosophila melanogaster
Source: FlyEnrichr library GO Molecular Function 2018
Set type: genes annotated to a Gene Ontology molecular function

Genes (26):
CG11828, CG15539, CG15864, CG18231, CG18233, CG18234, CG18749, CG31013, CG31016, CG31021, CG31371, CG31524, CG32199, CG32201, CG34041, CG34345, CG4174, CG9698, PH4alphaEFB, PH4alphaMP, PH4alphaNE1, PH4alphaNE2, PH4alphaNE3, PH4alphaPV, PH4alphaSG1,
PH4alphaSG2

Gene set: procollagen-proline dioxygenase activity (GO:0019798)
